Gene set: fibrinolysis
Species: Homo sapiens
Database: Harmonizome dataset GeneRIF Biological Term Annotations
Description: A process that solubilizes fibrin in the bloodstream of a multicellular organism, chiefly by the proteolytic action of plasmin. (Gene Ontology, GO_0042730)
Set type: biological term
Association: gene-biological term associations from literature-supported statements describing functions of genes
Measurement: association by literature curation

Genes (41):
ADIPOQ ANXA2 APOH C3 CPB2 ELANE EXOSC6 F11 F13A1 F2 F2RL2 F3 F5 F8 F9 FAP FGA FGF2 IL6 LEP LPA MMP10 MMP9 OSM PDE4A
PDGFB PLAT PLAU PLG PROC PROCR S100A10 SERPINA5 SERPINE1 SERPINF2 TFPI TFPI2 THBD TNF VEGFA VIM
